# BSX (brain specific homeobox)

Organism: Homo sapiens
Source: ChEA3 tissue library, colon
Content: genes co-expressed with the factor in samples of this tissue

Co-expressed genes (300):
RP11-432L12.1, RP13-278H16.2, RP11-373N24.2, MORF4L1P6, RP11-265D19.8, CIR1P3, RP11-320J16.1, LL0XNC01-220B11.1, RP11-636N17.1, RP11-266I3.8, PCNPP4, RFC3P1, RP11-374I15.1, AC098614.3, MKNK2P1, OR51F5P, UBE2V1P8, RP11-182E14.1, ZNF705CP, BX682235.1, RP11-180I4.1, RP11-191A15.2, OR4K16P, THUMPD1P1, RP11-388E23.4,
OR13C5, SEPTIN7P5, RP11-10F11.3, ZNF863P, RP1-137F1.3, SLC4A1APP2, PTCD2P2, GS1-466O4.2, MRPL50P4, PHB2P1, GPR149, OR8J2, RP11-244H18.4, RP11-226P1.1, RP3-358H7.1, AP000244.11, MTND4LP10, MTND1P29, RP11-529J17.1, RP11-129H15.1, NUTF2P8, OR7A3P, CTC-339O9.2, RP3-422G23.3, LIN28AP2,
EXOC7P1, IRF5P1, RP11-128A6.3, CTB-118P15.3, KRTAP13-6P, C4BPAP2, RP11-593P24.4, RP11-453O22.1, ECM1P2, CLDN25, NMNAT1P2, OR10D1P, OR7E111P, RP11-93H10.1, TSEN15P1, STK33P1, MRPS18CP4, DDX39AP1, ART2P, HNRNPH3P1, RP11-568J23.7, DUTP3, CNOT7P1, WI2-2221J1.1, RP11-753E22.3,
AC007390.4, HMGB1P32, RP11-55C6.1, RP11-162O12.1, FTLP13, ZNF646P1, RP11-101E19.7, RP11-74D7.1, AC090955.5, RPS7P2, MTND5P21, PRAMEF33, RPS10P21, FABP3P2, OR6C66P, RP3-393B19.1, PSMD7P1, MTND6P25, IGHVIII-82, MTND6P11, OR52I1, OR5H6, RP11-548K12.12, MS4A13, RBM48P1,
AC108032.1, OR1AA1P, UBTFL8, OR4D7P, CTC-535M15.1, RP11-609L23.2, RP11-316E14.2, IGHVII-44-2, ATP4B, ZNF92P2, RP11-815I22.1, BCL9P1, OR10J8P, MTCO1P19, OR11G2, MTND1P4, OR4K13, CYCSP44, PABPC1P8, MTND2P4, RP11-21G20.4, AC064853.3, NDUFA5P3, CST8, EEF1DP6,
EIF5P2, RPS17P11, BOLA3P4, UNGP3, RP11-331F4.1, RBP3, RP5-837O21.2, HSPA8P13, OR5BD1P, RP11-507K13.6, RP11-317M22.1, OR1X5P, CTD-2272D18.2, RP11-366M4.18, RP11-325M4.2, HNRNPMP2, RP11-344L13.1, OR8I2, AC016908.1, RP11-252O18.2, RP11-348M3.6, SETP11, RP11-9L18.2, SNX6P1, RP11-778D9.9,
B3GNTL1P2, HSPE1P1, ZNF101P1, CLRN1, RP1-177A13.1, SETP7, UBE2V1P9, RP11-510I6.3, OR6W1P, RP11-1079K10.1, CMB9-14B22.1, RP11-227H15.7, CRYGB, CCND3P1, RP11-468N14.10, OR11J5P, TBC1D21, CTD-2501O3.2, AC017078.1, EXOSC3P2, RPS4XP4, DPPA5P2, AC092013.1, MTCO1P6, RP11-81A1.8,
RP11-68L18.2, RP4-668E10.3, RP3-455H14.1, NIPA2P2, SUMO2P13, RP11-274E7.1, OR5P4P, RP11-286H14.1, RPS26P5, RP11-366M4.15, ADORA2BP1, CYCSP23, RPL21P50, MTCO3P15, RPS15AP27, CTD-2054H24.1, RP11-109P14.8, RP11-647P12.2, RP11-142L4.3, AP1B1P1, AL591704.9, MTND6P20, AL031601.5, RP11-131K17.1, PRSS37,
CNN2P9, RP11-68D16.2, TBC1D3P3, RP11-375D13.1, GAPDHP48, RP11-552J9.11, ZNF33CP, CCDC34P1, PRAMEF20, AC073465.3, CFTRP2, RP1-197J16.1, VN1R110P, RP5-945F2.1, RP11-45J1.1, AC105402.2, PPBPP1, PPIAP24, RP11-312A15.1, PAICSP2, NACAP5, AC019185.3, CHCHD4P2, OR5T3, RP11-737G21.1,
RP5-1121H13.1, RPL7L1P5, RP11-624D20.1, OR11H13P, KRTAP8-3P, AC008264.4, MTCYBP11, RP11-173A8.2, DUX4L17, RP11-524C21.1, RP11-373N22.4, RP11-579O24.1, VN1R12P, RP11-626K17.5, RP11-60E8.3, RPL7AP3, RPL34P29, RP11-525G12.1, RP3-509I19.6, MARK2P13, RBM46, RP11-107G24.3, CTC-360J11.4, GXYLT1P5, RP13-140E4.1,
CTD-2651B20.4, RP11-781E19.1, TRIM60P16, RP11-478B9.2, AC002553.4, CDC27P3, RP11-331H13.1, OR11G1P, MARK2P12, AC007204.3, RP11-777B9.4, RP4-590F24.1, MTCO1P54, RP11-1396O13.13, RP11-3L10.2, MTATP6P25, BSPH1, RP11-40B20.1, DUXB, OR6C76, PABPC1P6, SSX8P, RP11-192C21.3, AC012078.2, RP11-787P24.4,
PCMTD1P1, NIPA2P4, MTND1P34, RP11-101B14.4, OR10P1, UBTFL3, RP11-639F1.2, RP11-483E23.3, SRSF10P1, FAM74A3, GSTA10P, BNIP3P19, MTND4P25, RP11-480O10.2, TAS1R2, OR10V1, GLRX3P2, ZIM2, CAGE1, RP11-313H3.1, SCGB2A2, RP11-438N5.4, DUXAP1, RP11-395E19.4, RP11-758G22.1
